BETHANECHOL
Homo sapiens, DGIdb

Targets (5):
- CHRM1 (cholinergic receptor muscarinic 1): agonist; GuideToPharmacology, TEND, TdgClinicalTrial
- CHRM2 (cholinergic receptor muscarinic 2): agonist; GuideToPharmacology
- CHRM3 (cholinergic receptor muscarinic 3): agonist; GuideToPharmacology
- CHRM4 (cholinergic receptor muscarinic 4): agonist; GuideToPharmacology
- CHRM5 (cholinergic receptor muscarinic 5): agonist; GuideToPharmacology, TTD
